# Ataxin 1 family (ATXN1)

Organism: Homo sapiens
Source: HGNC gene groups

ATXN1 (ataxin 1) and ATXN1L (ataxin 1 like) are paralogous genes encoding nuclear proteins that function primarily as transcriptional regulators within multiprotein chromatin complexes. Their molecular functions are best understood through shared interaction partners (especially CIC) and genetic studies showing partial redundancy. Expansions of a polyglutamine tract in ATXN1 are associated with Spinocerebellar ataxia 1. References: PMID:37845370, PMID:22014525, PMID:21475249, PMID:16121196.

Members (2):
- ATXN1 (ataxin 1)
- ATXN1L (ataxin 1 like)

Identifier: HGNC group 3792
